USF2 (upstream transcription factor 2, c-fos interacting)
Homo sapiens, ChEA3 tissue library, breast

Content: genes co-expressed with the factor in samples of this tissue

Co-expressed genes (299):
OR5D3, MTND6P1, AC008173.1, RP11-703P11.1, MIPEPP2, PIGPP2, OR4S2, RPS15AP7, RP11-468N14.6, OR4C50P, OR10AB1P, OR7G15P, GAPDHP34, RP11-432M8.1, RP1-127L4.10, CIMIP7, RPA2P2, PRSS58, C11orf42, OR10J1, RP11-548K12.12, OR13C7, OR4C2P, OR2AT2P, RP11-147B8.1,
OR52H2P, AMELY, MIX23P2, MTCO2P6, ATG3P1, OR9M1P, FDPSP6, RP11-30P21.2, SLCO3A1, UBQLN3, OR2M7, OR2AM1P, CTD-2533K21.3, SIGLEC7, MT1JP, TPM3P3, RCVRN, GPR6, OR2S2, DNAJC19P9, KCNJ18, IGLV8OR8-1, OR4D2, RP11-308N19.5, RPS23P1,
RP11-611O2.2, RP11-125H8.1, OR7G3, RP11-235D19.4, CTD-2620I22.2, OR8T1P, C16orf90, OR1L6, PTTG2, HSPD1P14, CCDC70, RP11-632K21.3, RP11-40H19.1, RP11-558F24.2, OR7E148P, RNF157, RP11-548K12.13, NAB2, LHX5, RBM17P3, OR11H4, HK2P1, SOX30, RP11-494M8.1, DUSP26,
BMS1P21, OR52Z1, OR4D1, ABHD17AP4, CFAP65, TSKS, OR2T34, AP004289.2, RP11-456N14.6, FSHB, OR10J8P, OR10J3, RTL1, COX6CP2, GGT7, HROB, OR2F1, BTF3P11, RBM22P12, OR3A1, RP11-747I9.1, DLG4, RP11-384B12.2, ENO4, RP11-265B8.5,
OR4D7P, OR52N4, AC006026.9, RP11-560I19.2, NDUFS8, OR1J1, KCTD8, GPR45, CACYBPP1, RP1-142F18.2, NRXN1, RP11-735A19.2, TAAR8, CTNND2, SLC10A4, SLC16A6P1, EEF1A1P32, RP11-368M16.10, GJA8, CCDC60, CYP26A1, C22orf31, KCNG2, OR2D2, FOXB2,
DUX4L4, OR7C2, CTD-2613O8.1, OR7A3P, AC108938.5, SIGLEC17P, FAM27E3, IFITM5, PITPNM2, NYAP1, NPM1P10, RP11-178D12.2, CTD-2290P7.1, RP11-452K12.6, MRPS11P1, KDM4E, RPL7P34, ZNF736P9Y, CNGA2, HMX3, CTD-2270N23.1, CAMKV, CACNA1I, BRD7P2, CTD-2054N24.1,
GTF3AP1, RABEPKP1, HNRNPCP3, AP1B1P1, RPSAP44, SYT2, ASIC5, BHLHE22, RP11-306K13.1, SPRR2B, EEF1A1P33, PGAM2, NDFIP1P1, FAM186B, OR52K3P, PGAM1P5, RP11-173G21.1, CH507-210P18.3, OR52U1P, KLF7, KLF7P1, AC092573.2, RP11-69L16.5, NPM1P17, ARMC12,
VEZF1P1, ADRA1A, OR10J2P, ULBP3, R3HDM2P2, C1QL4, HNRNPCP7, MAP2K4P1, FEV, NAP1L5, SSU72L6, RP11-6L6.2, CCL15, SPATC1, TTC9B, AAAS, FEZF1, ACOD1, KCNQ4, SERTM1, TRAV13-2, OR51D1, AC115115.4, SAP18P2, OR52E8,
CRYBA1, RP11-341A11.3, OR8C1P, MTCO1P31, KLF16, PRKACG, OR2AT1P, TRPM3, ARMH4, KCNMB2, RP11-973N13.2, TGFB1, IGHV1OR15-9, MTCO1P6, CD2BP2, OR2T6, RP11-249L12.1, SPRR2F, OR52E5, MT1M, LSM7, RPL7AP6, RP4-576H24.4, RP11-358N4.3, AC012497.2,
LRFN1, AKAP3, AC005559.3, GRIK4, RP11-134E15.2, TCP11X3P, PPP1R2B, ISL2, RP11-497J7.1, RHOH, CHTF8P1, RP3-348I23.3, SST, DNAI1, OR11H7, SALL4P1, OR1E3, EEF1A1P42, ABCF2P1, FRZB, CTD-3162L10.5, PABPC1L2A, UNC5CL, OR2T3, PAPPA2,
ZSWIM9, GRIN2D, RP11-241F15.5, RBM10, CA15P2, OR52K2, RPE65, WRAP53, GRIN2A, PM20D1, KDM3A, RP11-401E5.2, VSX2, MAPKAPK3, TULP1, TMEM196, SIRPAP1, AKR1B1P7, TARDBPP2, DQX1, NTRK3, PHF2, SOX14, FMO6P, OR5AP1P,
EEF1A1P27, CFL1P4, ADAT3, ATXN7L2, OR4C6, DMAC2, VPS35P1, MYBPH, KLK13, SCN5A, SLC35H1, RPL7P20, RXFP3, GARIN2, CCDC134, RP11-347C18.4, HNRNPKP4, TM6SF2, MYLKP1, DMRTC1, SNAP23P1, PDE11A, HCFC2, SCN7A
